Organism: Homo sapiens
Source: Enrichr library Rummagene signatures
Set type: gene sets mined from supplementary tables of open-access papers
Resource: https://rummagene.com/

Labelled down (214):
NME4, BSPRY, HDC, SLC27A2, PDCD1, PDCD4, STMN3, ITGA6, TNFRSF9, IFNGR2, NSG1, ODC1, DUSP5, RETREG1, EPHA4, SHC4, NAMPT, SLC31A1, VSIR, PRF1, CCR1, ZBTB18, FOSL1, GRAP2, TMEM121,
GFOD1, MAP3K8, BIRC5, PLS3, CCL3, CCR7, PUS7, GEM, NOG, EPOP, DLGAP5, EGR2, CDC14A, IRF4, PHLDA1, NR4A3, BBS2, RIPOR2, GADD45A, TBC1D2, FLT1, SCML4, SPHK1, SELENOM, LPAR6,
FABP5P3, STEAP1, TSPAN5, FHIT, TRIP13, HAVCR2, LSR, IL22, SERPINB6, APBA2, SORL1, SLC35E4, NAB2, PTMS, LIPT1, CD109, TXNIP, NR4A1, SERPINE2, IFI27, DHRS3, ATAD3B, XCL2, CCL3L3, SAMD3,
MAL, MZB1, KCNK5, CTSL, TOP2A, IL16, PLAC8, IFNG, IRF8, ZCWPW1, NIPA1, APOBEC2, TRIB1, TNFRSF8, DUSP4, SMOX, TPX2, CTSV, SDC4, STEAP1B, ZBTB32, CDCA5, SH2D4A, NUAK2, PDGFA,
CD38, CCR4, CAMK2G, IL10, CCL3L1, HLTF, CORO1C, GCNT1, XCL1, RIPOR1, UBE2C, CD70, S1PR1, TCF7, CCL4L1, RRM2, RAB27A, CISH, TK1, BCL11B, SYNJ2BP, LY9, CCL4L2, BMERB1, F2RL1,
FABP5, CTLA4, ACTN1, SGPP2, THRA, SEMA7A, CCNA2, GAN, TNFSF13B, EGR1, PHEX, PWWP2B, KIAA1217, EPHX2, YBX3, NR4A2, CDC6, GZMH, RAB38, LDLRAP1, TBC1D31, VIPR1, PLAT, BEX3, GCSAM,
SIAH2, GALNT2, ATAD3A, SNX8, GRAMD4, SESN3, EGLN3, NFIL3, CCL18, GALR2, EEIG1, SKA1, ITGA5, CMTM8, ICOS, CENPA, CCL4, F5, CDKN3, CD86, GIMAP7, TIMD4, POU2AF1, TNFRSF4, MTFR2,
UCK2, SPINT2, TNIP3, GCNT4, CKS2, HPCAL4, CTTN, SPAG1, IL7R, RNF144A, SMIM14, GZMB, VDR, SLC7A5, CD72, KIF2C, IL21, LAG3, GOLIM4, OSBPL3, NDFIP2, TCEAL1, RDH10, NFKBID, WARS1,
SLC40A1, TFRC, GIMAP1, NOL4L, SLC16A1, POLB, IFI27L2, ATAD3C, LEF1, IFIT2, GNG4, CNN3, GIMAP8, IFI27L1

Set: PMC6942518-NIHMS1547521-supplement-2.xlsx-Sheet1-Supplementary Table 1 Top 250 DE Genes In DENV-specific DP Cells By Comparison With DN Cells Related To Figure 2B
Study: PMC6942518
